PLPP2 (Homo sapiens): relations recorded in curated interaction databases

PLPP2 interacts with BAG6 (IntAct/BioGRID/HPRD) [PMID 16169070]; ESR1 (IntAct/BioGRID) [PMID 31527615]; HNF4A (IntAct/BioGRID) [PMID 25910212]; IGDCC4 (BioGRID) [PMID 33961781]; JAGN1 (IntAct/BioGRID) [PMID 32296183]; LGALS3 (BioGRID) [PMID 33961781]; LGALS9 (BioGRID) [PMID 33961781]; MLH1 (IntAct) [PMID 20706999]; MRPL44 (IntAct/BioGRID) [PMID 21988832]; MTUS2 (BioGRID) [PMID 33961781]; NOTCH2NLA (IntAct/BioGRID) [PMID 25416956]; NSG1 (IntAct/BioGRID) [PMID 32296183]; PCDHA8 (BioGRID) [PMID 33961781]; PLPP1 (BioGRID) [PMID 18215144, 33961781]; PLPP3 (BioGRID) [PMID 18215144, 33961781]; RABEPK (BioGRID) [PMID 26186194]; TMEM192 (BioGRID) [PMID 33545068]; TRAM1L1 (IntAct/BioGRID) [PMID 32296183]; TRIM25 (BioGRID) [PMID 29117863]; UNC119 (IntAct/BioGRID/HPRD) [PMID 16169070]; VSTM1 (IntAct/BioGRID) [PMID 32296183].